# PD224893

Organism: Homo sapiens
Source: Probes & Drugs

Targets (6):
- BMX (BMX non-receptor tyrosine kinase): cellular pActivity 6.07
- ITK (IL2 inducible T cell kinase): cellular pActivity 6.07
- BTK (Bruton tyrosine kinase): covalent; biochemical pActivity 8.31; cellular pActivity 8.31
- EGFR (epidermal growth factor receptor): cellular pActivity 6.36
- TEC (tec protein tyrosine kinase): biochemical pActivity 7.8
- BLK (BLK proto-oncogene, Src family tyrosine kinase): biochemical pActivity 6.77
